nucleocytoplasmic transport
Mus musculus, miEAA, miRPathDB GO Biological process mature

microRNAs (14):
mmu-miR-23a-3p mmu-miR-532-5p mmu-miR-222-3p mmu-miR-511-5p mmu-miR-449c-5p mmu-miR-135a-5p mmu-miR-582-5p mmu-miR-449b mmu-miR-34c-5p mmu-miR-1a-3p mmu-miR-206-3p mmu-miR-23b-3p mmu-miR-135b-5p mmu-miR-449a-5p
